microRNA set: Chromosome UScaf935
Species: Sus scrofa
Database: miEAA, miRBase Chromosomes mature

microRNAs (1):
- ssc-miR-9825-5p
